microRNA set: GON4L
Species: Homo sapiens
Database: miEAA, miRTarBase mature

microRNAs (1):
- hsa-miR-106b-5p
